Organism: Homo sapiens
Source: Enrichr library Jensen COMPARTMENTS
Set type: proteins located in a subcellular compartment
Resource: http://compartments.jensenlab.org/

Genes (15):
CSTF2, CPSF6, ZC3H3, CPSF2, CSTF2T, CPSF4L, CPSF4, SSU72, PCF11, CLP1, CPSF7, FIP1L1, WDR33, NUDT21, CPSF1

Set: mRNA cleavage factor complex
